Organism: Pseudomonas aeruginosa PAO1
Source: Gene Ontology annotations
Aspect: biological process
Evidence codes: IBA biological aspect of ancestor; IEA electronic annotation

Genes annotated directly (1):
- cca (multifunctional tRNA nucleotidyl transferase/2'3'-cyclic phosphodiesterase/2'nucleotidase/phosphatase): involved in, IEA; IBA

GO term: tRNA 3'-terminal CCA addition
Post-transcriptional addition of the terminal 3' CCA sequence to a tRNA which does not encode this sequence within the primary transcript. CCA addition proceeds by the sequential addition of CTP, CTP, and then ATP to the 3' end of the tRNA, yielding a diphosphate with each nucleotide addition.
Identifier: GO:0001680
Parent terms: is a tRNA 3'-end processing
